ZNF512
Homo sapiens, miEAA, miRTarBase mature

microRNAs (2):
- hsa-miR-331-3p
- hsa-miR-151a-5p
